# ZBTB6 (zinc finger and BTB domain containing 6)

Organism: Homo sapiens
Source: ChEA3 tissue library, osteoblast
Content: genes co-expressed with the factor in samples of this tissue

Co-expressed genes (300):
MIER3 MFAP3 CUL5 UBR1 SMARCAD1 TOMM70 LTN1 KLHL9 PTAR1 TNKS2 ZBTB33 OPA1 ITCH ZNF24 SHOC2 PDIK1L WWP1 PLEKHF2 TMTC3 MTMR9 ABHD17B IREB2 MTMR6 FBXW11 ARFIP1
RNGTT ZNF507 AZIN1 ARMCX5 EXOC5 MAPK6 RC3H2 AFF4 ASB7 FASTKD2 MORC3 MYNN TAF2 BCLAF1 ZNF614 MBLAC2 MAN1A2 AGTPBP1 STAM2 MMGT1 PRKACB ZBTB11 PARG KRAS ABCD3
CDC42SE2 ZNF322 MICU3 TRAF6 KIF1B COPB1 DPP8 RDX BTBD7 CUL2 ZNF551 AL022067.1 LMBR1 ZKSCAN2 ELMOD2 ZNF649 POLR3B SHLD2 MAPK1 ZNF613 ZNF112 MTDH KPNA3 RP11-113D6.10 GNG12
MARCHF7 SPTLC1 UBE3A PJA2 RSPRY1 ABRAXAS2 FBXO28 DNAJB14 FBXO30 XPO4 NSUN3 NAA25 SLC30A9 RBAK ZNF569 USP38 AP1G1 GNAQ CDC73 ARHGAP42 UFL1 RPS6KC1 CHM PHF20L1 IPO8
NCBP1 RANBP6 WRN DICER1 DHX29 ANKRD50 PBRM1 PLEKHA8 LEMD3 SLC30A6 IDE CILK1 SCYL2 KLHL28 RBM41 TET2 SCAF11 GSK3B LYSMD3 ZNF260 ZNF644 SACS CAMSAP2 PRKAA1 CCNT1
ZNF81 CAPRIN1 SIKE1 PDZD8 POLR1F GNB4 AGPS DIS3 BAG5 NUFIP2 WDR47 TAOK1 MAGT1 ZNF518B DNM1L UBR3 MED13 FHIP2A NCKAP1 ZMYM4 ZMPSTE24 ZHX1 ARMC8 RNF19A SPOPL
LARP1B ZFP1 GTF2A1 LATS1 EXOC8 DNAJC3 ABHD13 PAK2 ZNF134 IQGAP1 MTMR12 GNA13 CLTC CLOCK G3BP2 ATP11C RAB3GAP2 PLS3 TARS1 ICE1 MAGI3 CCDC126 ZNF14 PANK3 PAFAH1B1
POLK CCDC186 USP47 RAB6A NMD3 SSR1 C5orf24 AKAP11 KLHL20 NUDT11 WDFY1 GAPVD1 MTMR2 DHX57 EPC2 HMG20A PPP2R5E KMT5B ZNF304 ZNF41 TMED7 LINS1 ZBTB21 CPSF2 SEC24B
PPP4R2 ATR FAR1 TASOR2 GTF3C4 MSANTD4 KPNA1 SELENOI RNF180 SEC23A DPY19L3 GNPAT CMTM6 HIPK1 DHX36 KLHDC10 PTBP3 TMX3 NIPBL CCDC6 ZNF398 SEC31A PPIP5K2 SETD2 PRKAR2A
CREB1 ZBTB5 MAP9 ZNF518A ZNF148 WNK3 PDS5A MBNL1 ALKBH8 ANKRD13C SIRT1 LPP DDX6 VCAN DDI2 MAP2K4 ZFYVE16 PUM2 HOOK3 ZMYND11 KIF5B HCFC2 ZFP37 HYCC2 SGPL1
TRAPPC11 CHUK FYTTD1 POT1 FERMT2 ACTR2 ZNF597 SNX4 SPAST DPY19L1 DCUN1D4 PPP4R1 PGGT1B SLC9A6 COG5 ARCN1 ACSL3 DTWD2 HEATR1 SOS2 ZXDB PPP1R12A TMEM181 CTTNBP2NL ZNF433
CAND1 EDIL3 EFCAB10 CGGBP1 SCFD1 EPRS1 RAB3GAP1 TRUB1 COG3 FER RBM27 FRS2 SECISBP2L CDC42 CASD1 CSPP1 ZNF420 CCNT2 ATAD1 ZNF25 THUMPD1 GOLT1B ASTE1 HDX SMC5
